Organism: Homo sapiens
Source: Enrichr library BioPlex 2017
Set type: proteins that physically interact with the named protein or belong to its complex
Resource: http://bioplex.hms.harvard.edu/

Genes (39):
- KCNQ5 (potassium voltage-gated channel subfamily Q member 5)
- SLC12A9 (solute carrier family 12 member 9)
- DAGLA (diacylglycerol lipase alpha)
- POMGNT1 (protein O-linked mannose N-acetylglucosaminyltransferase 1 (beta 1,2-))
- DPY19L4 (dpy-19 like 4)
- GABRB3 (gamma-aminobutyric acid type A receptor subunit beta3)
- TMEM131 (transmembrane protein 131)
- KCNJ8 (potassium inwardly rectifying channel subfamily J member 8)
- SGPP1 (sphingosine-1-phosphate phosphatase 1)
- ABCA3 (ATP binding cassette subfamily A member 3)
- TTC17 (tetratricopeptide repeat domain 17)
- RNF130 (ring finger protein 130)
- SCAP (SREBF chaperone)
- TUSC3 (tumor suppressor candidate 3)
- GRAMD1A (GRAM domain containing 1A)
- DHRS7 (dehydrogenase/reductase 7)
- MCOLN2 (mucolipin TRP cation channel 2)
- ABHD16A (abhydrolase domain containing 16A, phospholipase)
- CYB5R1 (cytochrome b5 reductase 1)
- BTN3A3 (butyrophilin subfamily 3 member A3)
- ATP2A3 (ATPase sarcoplasmic/endoplasmic reticulum Ca2+ transporting 3)
- DNAJC11 (DnaJ heat shock protein family (Hsp40) member C11)
- UPK3BL1 (uroplakin 3B like 1)
- DCAKD (dephospho-CoA kinase domain containing)
- PXYLP1 (2-phosphoxylose phosphatase 1)
- PGAP1 (post-GPI attachment to proteins inositol deacylase 1)
- COA1 (cytochrome c oxidase assembly factor 1)
- ATP13A2 (ATPase cation transporting 13A2)
- CLCN7 (Cl-/H+ antiporter 7)
- SNX14 (sorting nexin 14)
- ST7L (suppression of tumorigenicity 7 like)
- GET1 (guided entry of tail-anchored proteins factor 1)
- BPNT2 (3'(2'), 5'-bisphosphate nucleotidase 2)
- TMEM219 (transmembrane protein 219)
- MFAP3 (microfibril associated protein 3)
- MCOLN1 (mucolipin TRP cation channel 1)
- ATP8B2 (ATPase phospholipid transporting 8B2)
- TMEM59L (transmembrane protein 59 like)
- TMX4 (thioredoxin related transmembrane protein 4)

Gene set: MCOLN3
